R,R-THC
Homo sapiens, Probes & Drugs

Targets (38):
- ALDH1A1 (aldehyde dehydrogenase 1 family member A1): biochemical pActivity 4.55
- ALOX12 (arachidonate 12-lipoxygenase, 12S type): biochemical pActivity 4.8
- ALOX15 (arachidonate 15-lipoxygenase): biochemical pActivity 5.0
- AMPC: biochemical pActivity 5.35
- BLM (BLM RecQ like helicase): biochemical pActivity 4.75
- CHRM1 (cholinergic receptor muscarinic 1): biochemical pActivity 4.95
- CYP1A2 (cytochrome P450 family 1 subfamily A member 2): biochemical pActivity 4.5
- CYP2C19 (cytochrome P450 family 2 subfamily C member 19): biochemical pActivity 4.85
- CYP2C9 (cytochrome P450 family 2 subfamily C member 9): biochemical pActivity 5.5
- CYP2D6 (cytochrome P450 family 2 subfamily D member 6 (gene/pseudogene)): biochemical pActivity 4.4
- CYP3A4 (cytochrome P450 family 3 subfamily A member 4): biochemical pActivity 4.8
- ESR1 (estrogen receptor 1): agonist; biochemical pActivity 8.38
- ESR2 (estrogen receptor 2): antagonist; biochemical pActivity 8.44
- GLA (galactosidase alpha): biochemical pActivity 4.45
- GMNN (geminin DNA replication inhibitor): biochemical pActivity 4.5
- HIF1A (hypoxia inducible factor 1 subunit alpha): biochemical pActivity 4.6
- HPGD (15-hydroxyprostaglandin dehydrogenase): biochemical pActivity 4.53
- HSD17B10 (hydroxysteroid 17-beta dehydrogenase 10): biochemical pActivity 4.6
- HSP90AA1 (heat shock protein 90 alpha family class A member 1): biochemical pActivity 5.2
- KDM4E (lysine demethylase 4E): biochemical pActivity 4.55
- KMT2A (lysine methyltransferase 2A): biochemical pActivity 4.82
- LEF: biochemical pActivity 4.8
- LMNA (lamin A/C): biochemical pActivity 4.7
- MAPK1 (mitogen-activated protein kinase 1): biochemical pActivity 4.65
- MAPT (microtubule associated protein tau): biochemical pActivity 4.88
- MEN1 (menin 1): biochemical pActivity 4.82
- MTOR (mechanistic target of rapamycin kinase): cellular pActivity 4.78
- NFKB1 (nuclear factor kappa B subunit 1): biochemical pActivity 5.0
- NPSR1 (neuropeptide S receptor 1): biochemical pActivity 5.0
- NR1H4 (nuclear receptor subfamily 1 group H member 4): biochemical pActivity 5.88
- NR1I2 (nuclear receptor subfamily 1 group I member 2): cellular pActivity 5.07
- PF3D7_1443900: biochemical pActivity 5.11
- PMP22 (peripheral myelin protein 22): biochemical pActivity 4.42
- RORC (RAR related orphan receptor C): biochemical pActivity 4.85
- THPO (thrombopoietin): biochemical pActivity 5.3
- TP53 (tumor protein p53): biochemical pActivity 4.85
- TSHR (thyroid stimulating hormone receptor): biochemical pActivity 5.2
- USP2 (ubiquitin specific peptidase 2): biochemical pActivity 4.6
